autophagic cell death
Bos taurus, Gene Ontology annotations

A form of programmed cell death that is accompanied by the formation of autophagosomes. Autophagic cell death is characterized by lack of chromatin condensation and massive vacuolization of the cytoplasm, with little or no uptake by phagocytic cells.

Identifier: GO:0048102
Synonyms: programmed cell death by macroautophagy
Parent terms: is a programmed cell death
Aspect: biological process
Evidence codes: IEA electronic annotation

Genes annotated directly (2):
- CDKN2D (cyclin dependent kinase inhibitor 2D): involved in, IEA
- TP53INP1 (tumor protein p53 inducible nuclear protein 1): involved in, IEA
